mucopolysaccharidosis type IIIC
Rattus norvegicus, Rat Genome Database disease ontology annotations

A mucopolysaccharidosis III that has material basis in homozygous or compound heterozygous mutation in the HGSNAT gene on chromosome 8p11.2-p11.1.

Identifier: DOID:0111393
Synonyms: Acetyl-CoA alpha-glucosaminide acetyltransferase deficiency; heparan-alpha-glucosaminide N-acetyltransferase deficiency; HGSNAT deficiency; MPS 3 C; MPS3C; MPS III C
Parent terms: is a autosomal recessive disease; is a mucopolysaccharidosis III
Evidence codes: ISO sequence orthology; ISS sequence or structural similarity

Genes annotated directly (1):
- Hgsnat (heparan-alpha-glucosaminide N-acetyltransferase): ISO from OMIM; ISO from ClinVar PMID:16199547; ISS from MouseDO
